DACH1 (dachshund family transcription factor 1)
Homo sapiens, ChEA3 tissue library, lymphatic

Content: genes co-expressed with the factor in samples of this tissue

Co-expressed genes (300):
CHST9, ESRRG, TMEM25, RBFOX1, SEZ6L, CELF3, SPMAP2, ZMAT4, TTLL8, ACTL6B, CLK2P1, USH2A, ZNF536, OR4C13, ZNF859P, OR4D9, GRXCR1, SAGE2P, RP11-656G20.1, SSX9P, AC004022.8, LUZP4, AK4P6, RP11-272P10.3, SOD2P1,
KCNMB3P1, CUL4AP1, YPEL5P3, FAM166AP2, VN1R69P, C18orf63, RP11-65E22.2, C2orf69P3, AKIRIN1P1, UNCX, RP11-447H19.2, RP11-321E2.7, RP11-321E2.9, AC092568.1, AL357140.1, RP11-551G24.3, CTC-575C13.4, UBE2V1P11, CRIPTOP2, RP11-321E2.8, SALL3, PSAPL1, AC136352.2, MTND1P35, REXO1L6P,
AL356806.3, RP1-136J15.5, POU1F1, RP3-481A17.1, RP11-311D14.1, NEUROD4, RP11-713C19.2, MTND5P8, MTCO1P21, ATOH1, SOX1, SGO1P1, HMGB1P46, DYNLL1P1, ADAM24P, AC104131.1, RP11-568G20.2, OR7C1, TCP10L3, VTI1BP4, KCTD9P3, OSBPL9P2, RP5-837M10.1, RP1-203P18.1, KCND2,
XPOTP1, CEACAMP11, PAICSP4, SHC1P1, CBLL2, GAPDHP24, KCNJ18, RP11-552O4.2, CICP9, AP000361.2, CCER2, POU4F2, RPL18AP15, RP11-25J3.2, ZNF479, SLC31A1P1, SNRPD2P1, SLITRK1, RP11-249L21.4, CDK5R2, PTTG3P, EZH2P1, BARHL1, RP11-560B16.5, IRX2,
RP4-792G4.3, RAC1P4, RPS3AP39, RAX, RP11-666O2.4, FAM90A17, MTND3P22, SHISAL2B, TFAP2B, ISL1, BCRP7, SKA2P1, AC005477.1, KRT18P20, MTCO3P43, AC009948.7, DNAJB3P, RP6-159A1.2, THAP12P1, ELOA3BP, PCLO, CTC-441N14.4, BRAFP1, RP11-160C18.2, ZIM2,
PRDX1P1, HNRNPH1P3, SPATA46, RP4-614C10.1, RP11-301G23.1, SINHCAFP2, RP11-211A18.2, DUX4L32, PCDHB18P, PSG6, PCDH8, ZNF676, KCNH7, SLC13A1, MSI1, AC016734.2, POLR3DP1, RP11-234A1.1, RP11-697H10.1, SLC8A2, NACA2, LRTM2, HEPACAM2, RP11-20I20.1, PANX3,
AQP10, ADAM11, CFAP61, RP13-492C18.2, GRM8, BCO1, FCN2, ASIC4, YWHAEP5, INSM1, CNTNAP5, RPS3AP34, PKIB, KRT36, PCNPP5, RP13-638C3.6, FDPSP2, RP1-4G17.5, KLHL10, USH1G, ELAVL4, SEMA3E, EIF4BP2, RP1-99E18.2, ELAVL3,
NRXN1, CEACAMP10, CD164L2, REPS1, ATP2B3, CHCHD2P6, LMOD2, SYT8, HNRNPCP6, TPI1P1, IGFBPL1, KCNB2, MSH4, RCOR2, RP1-179P9.3, DPY19L2P1, HMGB1P11, LDHAL6FP, BEST2, CYCSP48, CRHR2, YWHAZP4, AHCYP4, PTPRQ, RP11-240E2.2,
SPHAR, CNPY1, MTATP6P26, SPTBN4, TAC3, RGS8, SLC47A2, RP11-475E11.9, CYP2D8P, DPP10, PBOV1, RPL7P11, KCNQ2, STK32A, TMEM253, RP11-101E3.5, HTR1F, ATRNL1, ZPR1P1, PHB1P5, AC021106.1, RP11-404F10.6, C12orf56, TTL, ALLC,
MC2R, RPS2P48, YBX1P1, ACAN, RP11-369K16.1, PTPRZ1, POU5F1P4, SSXP10, HMGN2P3, NOTUM, UNC79, CCNL1, NANOGP1, RP11-79L9.2, DBF4P1, SHC3, SERINC4, FEM1A, RP11-529F4.1, CHEK2P2, PSG9, NPM1P35, SPDYE7P, COL22A1, CELSR2,
CSMD2, RRM2P3, ADGRA1, CSRNP3, CCDC187, HINT3, AC104057.1, MYO15A, NHLH1, ATF4P3, RP11-886H22.1, ATP8A2, DPPA4, YWHAZP2, TMEM215, DLX4, PCDHB12, RP11-488L18.1, PSG1, POU3F2, MCOLN3, AQP4, RP11-522B15.6, CPNE6, LONRF2,
RPH3A, PCSK2, SRRM3, PDIA2, KLF2P4, HNRNPA1P15, KCNH6, KIRREL2, RP11-360O19.5, AC145141.1, FZD3, PHYHIPL, AC009487.6, ACRV1, TUBB8, THSD7B, NUFIP1P1, AC234582.1, SPATA2P1, TMEM240, NKAIN2, CLEC18C, RP11-110J1.2, SMIM18, AC000095.9
